Organism: Homo sapiens
Source: Human Phenotype Ontology gene annotations

Genes with this phenotype in their diseases (4):
- BEST1 (bestrophin 1): Best vitelliform macular dystrophy (ORPHA:1243, very frequent); vitelliform macular dystrophy 2 (OMIM:153700)
- NRL (neural retina leucine zipper): enhanced S-cone syndrome 2 (OMIM:621371, 1/1)
- FSD1L (fibronectin type III and SPRY domain containing 1 like): Retinitis pigmentosa 109 (OMIM:621656, 2/6)
- NR2E3 (nuclear receptor subfamily 2 group E member 3): retinitis pigmentosa 37 (OMIM:611131, 2/14)

Phenotype: Cystoid macular degeneration
A form of macular degeneration characterized by the presence of multiple cystoid spaces in the macula.
Identifier: HP:0008028
Synonyms: Cystic macular degeneration
Parent terms: is a Macular degeneration
